# Papillon-Lefevre disease

Organism: Rattus norvegicus
Source: Rat Genome Database disease ontology annotations
Evidence codes: ISO sequence orthology

An ectodermal dysplasia that is characterized by palmoplantar keratoderma associated with early-onset periodontitis and has material basis in homozygous or compound heterozygous mutation in the cathepsin C gene on chromosome 11q14.

Genes annotated directly (1):
- Ctsc (cathepsin C): ISO from OMIM; ISO from ClinVar PMID:10581027; ISO PMID:10593994; 1 more

Identifier: DOID:3389
Synonyms: Haim Monk Syndrome; keratosis palmoplantaris with periodontopathia; keratosis palmoplantar periodontopathies; keratosis palmoplantar periodontopathy; palmoplantar keratoderma with periodontitis; PALS
Parent terms: is a autosomal recessive disease; is a tooth disease; is a ectodermal dysplasia; is a periodontal disease; is a palmoplantar keratosis
Child terms with annotated genes: Keratosis Palmoplantaris with Periodontopathia and Onychogryposis (1)
